Organism: Mus musculus
Source: Mouse Genome Informatics, Mammalian Phenotype annotations of single-gene genotypes

Genes whose perturbation gives this phenotype (8):
- Agtr2 (angiotensin II receptor, type 2): Agtr2<tm1Tin>/Y PMID:19033539; Agtr2<tm1Tin>/Agtr2<tm1Tin> PMID:19033539
- Bhlha15 (basic helix-loop-helix family, member a15): Bhlha15<tm1Skz>/Bhlha15<tm1Skz> PMID:11696558
- Pkhd1 (polycystic kidney and hepatic disease 1): Pkhd1<tm1Som>/Pkhd1<tm1Som> PMID:18202188
- Pkd1 (polycystin 1, transient receptor potential channel interacting): Pkd1<tm1Jzh>/Pkd1<+> PMID:11689485
- Cys1 (cystin 1): Cys1<cpk>/Cys1<cpk> PMID:11004214; Cys1<cpk>/Cys1<cpk> PMID:4032601
- Hnf1b (HNF1 homeobox B): Hnf1b<tm2Ics>/Hnf1b<+> PMID:33527355
- Fgf10 (fibroblast growth factor 10): Fgf10<tm1Ska>/Fgf10<tm1Ska> PMID:11062007
- Lat (linker for activation of T cells): Lat<tm1.1Mal>/Lat<tm1.1Mal> PMID:29902238

Phenotype: pancreas fibrosis
invasion of fibrous connective tissue into the pancreas, often resulting from inflammation or injury
Identifier: MP:0003334
Synonyms: pancreatic fibrosis
Parent terms: is a abnormal pancreas morphology
